# decreased fibroblast cell migration

Organism: Mus musculus
Source: Mouse Genome Informatics, Mammalian Phenotype annotations of single-gene genotypes

reduced frequency of or less rapid fibroblast cell migration that is accomplished by extension and retraction of a fibroblast pseudopodium

Genes whose perturbation gives this phenotype (26):
- Appl1 (adaptor protein, phosphotyrosine interaction, PH domain and leucine zipper containing 1): Appl1<tm1.2Test>/Appl1<tm1.2Test> PMID:20040596; Appl1<tm1.2Test>/Appl1<tm1.2Test> PMID:26445298
- Appl2 (adaptor protein, phosphotyrosine interaction, PH domain and leucine zipper containing 2): Appl2<tm1.1Test>/Appl2<tm1.1Test> PMID:26445298
- Arhgef28 (Rho guanine nucleotide exchange factor 28): Arhgef28<tm1.1Ddsr>/Arhgef28<tm1.1Ddsr> PMID:22649559
- Arid5b (AT-rich interaction domain 5B): Arid5b<Gt(ROSA)75Sor>/Arid5b<Gt(ROSA)75Sor> PMID:17143286
- Ccdc8 (coiled-coil domain containing 8): Ccdc8<tm1.2Yxi>/Ccdc8<tm1.2Yxi> PMID:31343991
- Egfr (epidermal growth factor receptor): Egfr<Vel>/Egfr<+> PMID:15020428
- Ehd1 (EH-domain containing 1): Ehd1<tm1Mhor>/Ehd1<tm1Mhor> PMID:17284518
- Flnb (filamin, beta): Flnb<Gt(BGB085)Byg>/Flnb<Gt(BGB085)Byg> PMID:17360453
- Fndc3b (fibronectin type III domain containing 3B): Fndc3b<tm1Maim>/Fndc3b<tm1Maim> PMID:19138685
- Fzr1 (fizzy and cell division cycle 20 related 1): Fzr1<Gt(3003)Tgen>/Fzr1<Gt(3003)Tgen> PMID:20530197
- Itgb1 (integrin beta 1 (fibronectin receptor beta)): Itgb1<tm2Son>/Itgb1<tm2Son> PMID:9553049
- Mrc2 (mannose receptor, C type 2): Mrc2<tm1Cmi>/Mrc2<tm1Cmi> PMID:12835757
- Ncoa3 (nuclear receptor coactivator 3): Ncoa3<tm1Jxu>/Ncoa3<tm1Jxu> PMID:14996752
- Nfkb2 (nuclear factor of kappa light polypeptide gene enhancer in B cells 2, p49/p100): Nfkb2<tm1Sbn>/Nfkb2<tm1Sbn> PMID:20231695
- Nono (non-POU-domain-containing, octamer binding protein): Nono<Gt(YHA266)Byg>/Y PMID:31634484
- Palld (palladin, cytoskeletal associated protein): Palld<tm1Zgwg>/Palld<tm1Zgwg> PMID:15950489
- Plec (plectin): Plec<tm3Gwi>/Plec<tm3Gwi> PMID:16344482
- Ptk2 (PTK2 protein tyrosine kinase 2): Ptk2<tm1Heen>/Ptk2<tm1Heen> PMID:19776009
- Rapgef1 (Rap guanine nucleotide exchange factor (GEF) 1): Rapgef1<Gt(pGT1.8geo)5Pgr>/Rapgef1<Gt(pGT1.8geo)5Pgr> PMID:12466202
- Rhob (ras homolog family member B): Rhob<tm1Gcp>/Rhob<tm1Gcp> PMID:11564874
- Schip1 (schwannomin interacting protein 1): Schip1<Gt(ROSA)77Sor>/Schip1<Gt(ROSA)77Sor> PMID:17143286
- Sdc4 (syndecan 4): Sdc4<tm1Goe>/Sdc4<tm1Goe> PMID:11160142; Sdc4<tm1Goe>/Sdc4<+> PMID:11160142
- Sgpl1 (sphingosine phosphate lyase 1): Sgpl1<Gt(ROSA)78Sor>/Sgpl1<Gt(ROSA)78Sor> PMID:17143286
- Strip1 (striatin interacting protein 1): Strip1<tm1b(KOMP)Wtsi>/Strip1<tm1b(KOMP)Wtsi> PMID:29203676
- Syne2 (spectrin repeat containing, nuclear envelope 2): Syne2<tm1Ngl>/Syne2<tm1Ngl> PMID:18477613
- Zfand5 (zinc finger, AN1-type domain 5): Zfand5<Gt(ROSA)72Sor>/Zfand5<Gt(ROSA)72Sor> PMID:17143286

Further genes annotated to more specific terms (11):
- S1pr1 (sphingosine-1-phosphate receptor 1)
- Cav1 (caveolin 1, caveolae protein)
- Mtss1 (MTSS I-BAR domain containing 1)
- Arpc3 (actin related protein 2/3 complex, subunit 3)
- Map3k1 (mitogen-activated protein kinase kinase kinase 1)
- Arhgef7 (Rho guanine nucleotide exchange factor)
- Zyx (zyxin)
- Wdpcp (WD repeat containing planar cell polarity effector)
- Ager (advanced glycosylation end product-specific receptor)
- Cyld (CYLD lysine 63 deubiquitinase)
- Spp1 (secreted phosphoprotein 1)

Identifier: MP:0011708
Parent terms: is a abnormal fibroblast migration; is a decreased cell migration
Child terms with annotated genes: impaired fibroblast cell migration (7); decreased fibroblast chemotaxis (6)
